# preribosome, small subunit precursor

Organism: Xenopus tropicalis
Source: Gene Ontology annotations
Aspect: cellular component
Evidence codes: IBA biological aspect of ancestor; IEA electronic annotation

A preribosomal complex consisting of 20S pre-rRNA, ribosomal proteins including late-associating small subunit proteins, and associated proteins; a precursor of the eukaryotic cytoplasmic small ribosomal subunit.

Genes annotated directly (3):
- ftsj3 (FtsJ RNA methyltransferase homolog 3): part of, IEA
- rrp1b (ribosomal RNA processing 1B): part of, IEA
- slx9 (SLX9 ribosome biogenesis factor): part of, IEA

Genes annotated directly: part of, IBA (7):
- bysl (bystin like)
- nob1 (NIN1 (RPN12) binding protein 1 homolog)
- riok1 (RIO kinase 1)
- riok3 (RIO kinase 3)
- riok2 (RIO kinase 2)
- nop9 (NOP9 nucleolar protein)
- ltv1 (LTV1 ribosome biogenesis factor)

Further genes annotated to more specific terms (2):
- noc4l (nucleolar complex associated 4 homolog)
- nop14 (NOP14 nucleolar protein)

Identifier: GO:0030688
Parent terms: is a preribosome
Child terms with annotated genes: Noc4p-Nop14p complex (2)
